Organism: Rattus norvegicus
Source: Rat Genome Database disease ontology annotations
Evidence codes: ISO sequence orthology

Genes annotated directly (1):
- Slc13a3 (solute carrier family 13 member 3): ISO from OMIM; ISO from ClinVar PMID:17576681

Disease: Acute Reversible Leukoencephalopathy with Increased Urinary Alpha-ketoglutarate
An autosomal recessive disorder characterized by acute reversible neurologic deterioration in the context of a febrile illness. The disorder is associated with transient leukoencephalopathy on brain imaging concurrent with the acute episode, as well as persistently increased excretion of dicarboxylic acids, particularly alpha-ketoglutarate.
Identifier: DOID:9000912
Synonyms: ARLIAK; SLC13A3-RELATED CONDITION
Parent terms: is a inherited metabolic disorder; is a Leukoencephalopathies
